GO term: H4/H2A histone acetyltransferase complex
Species: Rattus norvegicus
Database: Gene Ontology annotations
Description: A multisubunit complex that catalyzes the acetylation of histones H4 and H2A.
Identifier: GO:0043189
Synonyms: H4/H2A HAT complex
Parent terms: is a H4 histone acetyltransferase complex
Child terms with annotated genes: NuA4 histone acetyltransferase complex (27)
Aspect: cellular component
Evidence codes: IEA electronic annotation

Genes annotated directly (1):
- Mrgbp (MRG domain binding protein): part of, IEA

Further genes annotated to more specific terms (26):
Actbl2, Yeats4, Actg1l1, Morf4l1, Ruvbl1, Dmap1, Vps72, Trrap, Mbtd1, Epc2, Kat8, Kat5, Actl6a, Meaf6, Yeats2, Actg1, Ep400, Actb, Epc2l1, LOC102552318, Actl6b, Epc1, Ing3, Brd8, Ruvbl2,
Morf4l2
